Organism: Mus musculus
Source: Mouse Genome Informatics, Mammalian Phenotype annotations of single-gene genotypes

Genes whose perturbation gives this phenotype (4):
- Acer1 (alkaline ceramidase 1): Acer1<tm1a(EUCOMM)Wtsi>/Acer1<tm1a(EUCOMM)Wtsi> PMID:27126290
- Braf (B-Raf proto-oncogene, serine/threonine kinase): Braf<tm1Bbd>/Braf<+> PMID:21383153
- Far2 (fatty acyl CoA reductase 2): Far2<tm2b(KOMP)Wtsi>/Far2<tm2b(KOMP)Wtsi> PMID:30372477
- Scd1 (stearoyl-Coenzyme A desaturase 1): Scd1<ab-Xyk>/Scd1<ab-Xyk> PMID:15278437

Further genes annotated to more specific terms (20):
Adam17, Ash1l, Awat1, Awat2, Bmal1, Cidea, Ctnnb1, Eda, Edar, Edaradd, Fign, Hr, Hsd3b6, Ppp1r13l, Soat1, Sod1, Stol, Tgfa, Traf6, Twist2

Phenotype: abnormal skin sebaceous gland morphology
any structural anomaly of the holocrine glands of the dermis that secrete sebum into the hair follicles
Identifier: MP:0009535
Parent terms: is a abnormal sebaceous gland morphology; is a abnormal dermal layer morphology
Child terms with annotated genes: abnormal Meibomian gland morphology (22)
